# FOXO1-23066095-LIVER-MOUSE

Organism: Mus musculus (genes given as human orthologs)
Source: Harmonizome dataset ChEA Transcription Factor Binding Site Profiles
Set type: transcription factor binding site profile
Association: gene-transcription factor binding site profile associations from low-throughput or high-throughput transcription factor functional studies
Measurement: association by data aggregation

Genes (326):
ABCG8, ABTB2, ACAA1, ACACA, ADAM24P, AFM, AGXT, AHCY, ALAS1, ALDH1L1, ALPK3, ALS2CL, AMDHD1, AMFR, ANKRD27, ANO10, APBA1, APOA5, ARHGAP5, ARPC2, ASAP3, ASPG, ATL2, ATOH8, ATP6V1A,
AZGP1, AZIN1, B3GALNT1, BAIAP2, BANP, BCL6, BLM, BPGM, BRAP, C10orf62, C17orf78, C1orf210, C1orf50, C8A, CABCOCO1, CCDC172, CCNF, CD28, CD300LG, CEBPA, CELA2A, CFAP20, CFAP77, CLN8, CNIH1,
CNPY3, CRCP, CTIF, CUEDC2, CYB5D1, CYCS, CYP17A1, CYP24A1, CYP2G1P, D2HGDH, DAGLA, DAND5, DEDD2, DGAT2, DGKG, DHCR7, DHRS9, DIO3OS, DIRAS1, DNAJC11, DNER, DPP9, DUSP14, DUSP16, DYRK1A,
EBF1, EDF1, EGFR, EIF1, EIF4EBP2, EIF4EBP3, ELF2, ELL, ELOVL5, ENHO, ENPP6, F10, FABP1, FIGLA, FLRT3, FNDC3A, FOXN3, FOXO3, GATA6, GCM1, GCSAM, GHR, GLT1D1, GNG7, GNMT,
GPD1L, GRAMD2B, GRHPR, GSE1, GTPBP4, GUCD1, H3-3B, HACL2, HDHD5, HEATR5A, HIVEP2, HTR3A, ID3, IFNGR2, IFNK, IGFBP1, IL12RB1, IL2RB, IREB2, IRF2BP2, ISY1, ITM2B, ITPA, KALRN, KHDRBS3,
KIAA1549, KIZ, KLF12, KLF15, KLF3, KLF9, KMT2B, KMT5A, LCMT1, LDHB, LEMD2, LENEP, LHX6, LIFR, LRSAM1, MAD1L1, MAFG, MAP1LC3B, MAP2K6, MAP3K20, MAST3, MAT1A, MED27, MET, METAP2,
METTL14, MGAT4B, MGLL, MIDN, MIR122, MIR23B, MIR410, MIR592, MRPL28, MX2, MYCN, MYL2, MYO1E, NAA20, NAGLU, NAMPT, NAV2, NCALD, NEIL2, NFIA, NMRAL1, NOTCH1, NPY, NR0B2, NR3C2,
NRN1, NRP2, NSMCE4A, NTSR2, OAF, OSBPL1A, OSER1, OSGIN1, OTUD4, PAFAH1B2, PBLD, PCDH1, PCGF3, PCK1, PCSK4, PDK4, PFN4, PHLDB1, PIGL, PIM3, PLCXD2, PLEKHG3, PLG, PLN, PLPP3,
POFUT3, POR, PPID, PPP1R3G, PPP3CC, PRKAB2, PTPN1, PTPN13, PTPRF, PXDC1, RAB20, RABGEF1, RAD9B, RAMAC, RANBP10, RASIP1, RASSF1, RASSF6, RBM34, RBM47, RBP1, RBPMS, RDH8, RETREG1, RETSAT,
RMI1, RMND5A, RNF135, RNF144B, RNF215, RNF39, RNPEPL1, RPL37A, RPS14, RREB1, RXRA, SARDH, SC5D, SCP2, SELENOP, SEMA4B, SERPINA5, SERPINA9, SGO1, SH2D4A, SH3YL1, SHB, SHLD1, SHROOM1, SIPA1L2,
SLAIN2, SLC22A14, SLC22A23, SLC25A33, SLC25A47, SLC29A1, SLC30A8, SLC37A1, SLC45A1, SLC4A3, SLC6A12, SLC8B1, SLX1B, SNORD103C, SNX10, SOCS2, SOX6, SPTBN2, SQSTM1, SRRM3, ST3GAL1, STAB2, STARD10, STAT5A, SUGCT,
SUSD1, TBC1D13, TBX3, TDRD7, TECR, TEKT5, TGFBR1, TGIF1, THADA, THRA, TMEM106B, TMEM140, TMEM184B, TMEM243, TNFRSF1B, TNS1, TNS4, TOB1, TOM1L2, TOMM40, TOX, TP53, TPPP2, TPST2, TRDMT1,
TRIB1, TSKU, TTC39C, TXN2, UGGT2, UNC119B, UNG, UOX, UQCC6, USHBP1, USP29, VAV2, VPS13B, VPS36, VPS41, WBP1L, WDR5, WDR81, WSB2, XBP1, ZBTB16, ZFAND4, ZFAND6, ZFP36L1, ZNF32,
ZNF395

Study: PMID:23066095
